Organism: Xenopus tropicalis
Source: Gene Ontology annotations
Aspect: biological process
Evidence codes: IBA biological aspect of ancestor

Genes annotated directly (1):
- aqp5 (aquaporin 5): involved in, IBA

Further genes annotated to more specific terms (1):
aqp1

GO term: carbon dioxide transport
The directed movement of carbon dioxide (CO2) into, out of or within a cell, or between cells, by means of some agent such as a transporter or pore.
Identifier: GO:0015670
Parent terms: is a gas transport; is a one-carbon compound transport
Child terms with annotated genes: carbon dioxide transmembrane transport (1)
